# auxotrophy (isoleucine | valine)

Organism: Saccharomyces cerevisiae S288C
Source: Saccharomyces Genome Database phenotype annotations

Genes whose perturbation gives this phenotype (3):
- ILV2 (acetolactate synthase catalytic subunit): reduction of function, classical genetics PMID:14124940
- ILV3 (dihydroxy-acid dehydratase ILV3): null, classical genetics PMID:14124940
- ILV5 (ketol-acid reductoisomerase): reduction of function, classical genetics PMID:14124940

Parent terms: is a auxotrophy
